Transcription factor: ZBED5 (zinc finger BED-type containing 5)
Species: Homo sapiens
Database: TFLink, small- and large-scale evidence

Targets (1417):
PGGT1B, B4GALT3, PELI2, NUP153, PAFAH2, UNC119, GOSR1, C11orf65, LMF1, WDSUB1, ITPRID2, TPCN2, MAPK6, ANAPC16, EZR, NRBP1, ALKBH1, SYN1, GTF3C4, CZIB, FIP1L1, SLC39A13, ALG8, RESF1, HDIP1,
WDR31, DHFR, ZDHHC6, UBAP2, BAG6, AKR1B1, ATF1, MASP2, ISCA1, DYRK4, LTV1, BCL7C, DHCR24, SOCS4, C16orf86, CCNC, EFHD1, ZNF740, AKAP10, SLBP, AP5Z1, ALG14, PEDS1, SLC38A1, TFDP2,
FAM53C, ERN1, POMGNT2, CCM2L, CISD1, RPS9, CACNG6, FAM20A, MAP4K3, PRDX1, EBPL, POGK, CCSAP, H3C1, ERMAP, CAMK2B, NDUFAF1, USP19, ABCB6, PTDSS1, TRIM67, MYO1A, CDR2, SMAP2, CRY2,
ACYP2, ZNF326, COX18, DONSON, G3BP1, TK2, GLDC, PPARG, NAA50, CDHR2, LIMS1, E2F1, NR4A2, MKRN2, BPHL, FAIM, MARCHF5, RNF114, EXOSC9, OGFOD3, TMEM14C, R3HDM2, NIPA1, KIAA1958, CISH,
THSD4, FHAD1, MT1E, TK1, ATP6V1A, PIEZO1, MMP15, ATP5ME, NMBR, NSFL1C, LARP1B, ZER1, CHAMP1, NUP54, XKR9, BCAR3, PAQR4, ZNF570, ARL5A, PPP1R12C, ZNF425, RNF227, USE1, GABARAP, SAFB,
STAT1, CTCF, DEDD, ITPRIPL1, TICAM2, SLC7A5, RTTN, STX4, SCAF11, LYRM2, CXXC5, TATDN3, LHFPL5, SVBP, SMARCAD1, FGD6, CUL4A, NAPA, TRAK2, CDC16, GPATCH11, PLA2G12A, RNF41, PCLAF, SHC1,
MARCHF7, SCRIB, EIF6, HIRA, NDUFS3, MGAT4A, GSR, PIDD1, SEC14L5, ZNF774, ARHGAP42, VDAC3, HACD1, TMEM272, MVK, GPRIN1, YARS1, EXOC3L1, JRK, THBS1, MAGOH, AFMID, PRIM2, MRPL35, PIP4P2,
BAIAP2, DPY19L4, ZNF319, RPL37, THAP4, UTP11, RIF1, TTC19, INSM1, NR1D1, DAG1, USP27X, LMBR1, RNF32, EIF1AD, PYCR1, PNPLA2, USB1, GSTZ1, FGFR4, POLR2C, CIZ1, NPPB, SHQ1, GNAI2,
MKKS, PYURF, NCOA5, BICDL1, NET1, HSD17B12, GRM1, NSG2, TTC12, PRDX4, PPM1G, ARMC9, NOP14, EIF4E2, RAD23A, EXOSC6, GRK4, MMAB, XRCC5, KDM3A, ACOT7, SRSF2, UPF1, ZCCHC2, KCNS2,
ZNF782, PTPN11, CYB5R4, CDIP1, SENP5, TMBIM6, SNRNP27, DIDO1, DNAJC28, COPS6, HMGCS1, TVP23B, FASTKD3, DNAJC11, SLC22A23, FUT6, TXNL1, PTPRS, ABCE1, SREBF2, SUFU, H2AC11, IGF2R, HNRNPD, ASPH,
ZBTB40, PPIA, NUB1, TAF15, GYS1, TBC1D19, NBN, KRR1, ASH2L, TRAF4, VAMP1, CTNNB1, MTRR, ADSS1, PRUNE2, RPL14, COL9A2, NME2, CLCN7, TTC22, UBE2K, RETSAT, AMER3, RRP15, IFFO2,
GTPBP10, COX6B2, MAPK8IP2, RPL39, NELFB, HYLS1, COQ10A, SNX21, GRIA2, DDX49, ZYG11A, LUC7L, HDGF, FUT3, HEBP2, ZFY, ATP8B3, AARS2, SP3, RNF166, STEAP1B, H6PD, TNIP2, BLM, ANKRD52,
ANAPC7, EFHD2, RGMB, CLIC1, ELOVL1, WASHC4, RPRD1B, P2RY2, RCOR3, TJP1, AEN, MRPL44, SNX5, RBP4, MDH2, ING5, RBM18, VARS1, E2F6, TVP23C, MARCHF8, METAP1D, SPSB1, NME1, ALKBH4,
N4BP2, GUCY1A2, WDR7, NPLOC4, AHDC1, SSR2, PPM1H, YTHDF2, CD274, PSCA, SLC25A28, PDIA3, SRSF11, LNX2, MT1F, NDUFA11, LAMP1, C7orf57, MRTO4, ZNF786, COIL, OGDHL, XTBD1, PARK7, ILKAP,
TIGD1, KCNC3, AFG3L2, ERRFI1, GLI4, EPB41L4B, SMIM26, KCNJ11, OPRL1, RNF19B, ADNP, PDCD2L, C11orf68, HUS1, C19orf73, MFAP3L, SLC8A2, AFDN, GDPD1, ZFYVE21, ANKRD40, UBE2D3, STRADB, RHEB, ALDH2,
ALCAM, KCNH6, EPHB4, CBLL1, HDAC5, STX18, NR3C1, PIBF1, EP300, STAU1, DENND11, TDG, STMP1, FOXN3, ZNF707, WFDC3, FAIM2, SLC25A6, SLC44A1, TASOR2, TTC6, SPTBN4, NT5DC1, ZNF564, TBL1X,
MRPS15, ZFPL1, ISG15, SLC38A2, VTI1B, CDCA5, WDR6, ASPHD1, TTI1, C18orf21, DTD1, ABCB10, RCN1, CCDC183, PNRC1, NCEH1, PGRMC2, NOC2L, NDUFAF7, ANO7, UBE2V1, MTERF3, HAPSTR1, INTS14, TEPSIN,
CCT8, TRAM1, MED23, ELMOD3, BARHL1, CTSB, GEMIN7, WDR11, WASHC2A, DBP, RMP64, RBM28, SESN2, DHDDS, MON2, TAF1B, MAPKAPK3, FBXO34, COPE, RERE, APLP2, STOM, ITGA3, USPL1, PGS1,
TGIF1, GLRA1, NPRL3, RASSF3, FAM131A, LMCD1, DSTYK, AP3B2, PLCH1, USP40, UBE2C, PEX3, OSCP1, GRPEL1, EXT2, SERPINB9, H4C1, SLX9, TLCD3B, DAZAP2, MSRA, WDR37, NOXA1, NUDCD2, SEC14L1,
CALCOCO1, ADAM22, SLC16A5, UQCC6, ADSL, ACAT1, TOR4A, HEXD, ZNF592, SPPL2B, TIMM44, CYP2E1, KHSRP, C15orf40, ATXN2L, VGF, MTMR9, CEBPG, FAM217B, UBE2D4, ASDURF, STK35, ZSCAN12, PI4KA, ACAD9,
PRLHR, CLPB, EFCAB13, PGBD1, B3GNT3, DIS3, MIX23, HTR5A, PEX5L, SLC16A3, HRH3, ADAT2, COMMD4, CYB5R5, WDR12, MAT2A, CDC25C, NABP2, HLF, GALE, RIDA, FANCA, BPTF, LTBP2, MIS12,
EDF1, DNLZ, FABP1, SP5, RNF14, ACSL6, CPSF1, MTERF4, BRI3, RPL36AL, RPN2, RBL1, ATG4B, KBTBD4, MPC1, SLC25A25, AGK, NKAIN1, MFF, CYP4V2, ATF5, ENKD1, KCTD13, MAP2K2, ODC1,
RESP18, SLC1A5, STAM2, DNM1, NMRK1, WDR74, SLC39A3, POTEF, CLPP, HAX1, IFT88, APOC2, MLXIPL, FBXL14, ASCC1, HES1, PARD6B, HAUS7, LEMD3, PARN, CEBPZ, ADD1, TOMM22, APOC4, GID8,
FAAP20, ZFP30, EIF1, TYMS, PTPRN, ZNF669, ENC1, NUDT6, SEZ6, GRM2, SMG1, TCF25, TOP3B, ABHD5, DHRS4L2, CTNNAL1, CHD6, DNAJA2, HS3ST3B1, COX7C, CHRNB2, KRI1, HOXA4, DENND2B, TM2D1,
DOLPP1, TBL3, SAMD4B, TCEA1, ACSS2, URGCP, ANXA5, GCFC2, GPR152, XRCC3, ATXN7, FASTK, CKLF-CMTM1, AP3S1, HPS4, SCAMP5, UBXN2A, GTF3C5, SNRPB2, ZBTB8B, ZNF232, H3-3A, METTL15, CALM3, GSDMD,
PCID2, IRF1, EEA1, RTEL1, C5orf63, TAF1D, JADE1, SNTG1, SEC63, TRNT1, GINS2, IPO11, MAPK11, MSH3, IL9, MESD, RAD9A, PTGES2, ZNF781, C1QBP, ANGEL1, LEPR, MGAT5B, GPR6, KCNG3,
MRPL12, CPLX2, MRPL40, CCDC121, TENT5B, HSD17B11, ACTN4, ABCC2, ACTB, COMMD1, KCNC1, IL5RA, SPIDR, PKMYT1, PDE6D, ST7, VMAC, SYP, RMND5B, FAM227B, ASAH2B, ANXA4, SLC25A34, GRIN1, RNF123,
KPNA2, ADGRB3, ITGB3BP, H2BC17, CDH23, ISLR2, ZNF709, ATG12, PPP1R3D, TSPAN14, RBBP6, STMN3, VRK3, MLNR, MAP4K1, NSL1, STYXL1, ZNF773, CTXN2, PREPL, NXPE3, VRK2, SOS1, DUS1L, COG7,
TMEM107, NUCLEOLIN, LUC7L2, PARVA, SLC34A1, EXOSC3, CIAO2B, ACSL3, EIF3H, CCDC124, AKAIN1, TRAF7, KLF11, ZSWIM7, PIGX, SHCBP1, MED17, ANKRD12, FUS, AXIN2, DUSP7, LZTR1, IST1, BBOF1, NXF1,
RARS2, SPAG4, OSBP2, BCAT1, TMPRSS3, SFSWAP, GSX1, TPST1, PDE4C, CSAD, ASMTL, RASIP1, EEFSEC, AZIN1, SLC22A31, LEPROT, ADAP2, CKLF, DNTTIP1, ATIC, PMPCB, PGM1, APBB2, THADA, GTPBP4,
POLR2J, NPC2, NR1H3, TUT4, MSL2, IL10RB, TTYH1, RXFP3, NFATC3, TRIM37, RAD51C, TM7SF2, KIRREL3, GSTCD, NUBP1, BMS1, PRIMPOL, BABAM1, FASN, UGDH, SMARCD2, HHATL, GLS2, USP10, HDAC2,
ALG1, VPS13C, MGME1, SURF1, GDAP1, CNNM4, ZNF609, ORMDL1, MFSD11, PTBP3, AGO3, IL4I1, THAP1, NT5DC2, MST1, BFAR, ROR1, DGUOK, ALDOA, H2AC7, ABCF1, TMEM268, TTC4, TPH2, SNX4,
CPEB3, FANCC, NOC3L, EXD3, GPX2, PNN, PLSCR4, CFAP206, CRELD1, E2F3, KMT5B, GTF2A2, MSH5, DERL2, TIRAP, RTEL1-TNFRSF6B, NAGK, EXOSC4, CD300LG, KPNA5, WDR70, TBKBP1, GPR158, SCGN, CARINH,
STK25, METTL22, TUT1, PSMF1, H1-4, S100PBP, IQCN, AJUBA, RPL6, LRP6, ZNF778, MROH8, LGALSL, VTA1, ATMIN, RDH14, CGRRF1, CERS6, AHSA2P, HOMEZ, SPOP, RNF130, FBXO38, DRAP1, DIMT1,
RIPK2, FSTL5, PARP16, ARHGEF37, IFT74, PIGC, DNAH14, MSTO1, RAP1B, GOLIM4, GLIS3, GIT1, NRP2, LZIC, LYPLA2, DGAT2, MARK4, GTF3A, GATB, SART1, AURKAIP1, PPP1R3C, SRARP, MNAT1, AOPEP,
RPP40, CALM2, IQGAP2, PGF, LIG4, WDR43, UAP1, DDX39A, SPTBN1, KRCC1, MTRF1L, RAP2B, KEAP1, PIK3R1, MAP4K4, PTMA, PHLDA1, MRPL3, NEUROD4, MAPK8, PSMB4, RGS19, SLC12A1, ACAP2, KIAA1755,
NDUFAF8, PPP4R2, CFL2, MCU, RNH1, TAF11, MRPS28, HMMR, MCM6, STAU2, TP53INP2, BTG2, GNPAT, PATZ1, VWC2L, RGS5, SMIM13, CCDC88A, GTF3C3, LUZP1, LSM7, ENPP3, IMPA1, ID3, SMAGP,
GADD45A, MIS18BP1, FOXQ1, DPH7, ELP4, GOLGA8B, MEAF6, PPFIA3, ASXL1, TGFBR3, UBE2D2, KLHDC2, RITA1, NDUFAB1, PKDCC, QKI, ANAPC11, NMNAT1, ACTL6B, NUF2, FOXA1, ARRB2, STARD7, TUBGCP5, ANO10,
NDFIP2, ALYREF, MINK1, NEK11, VSX1, CFAP410, DTWD1, TAF12, CCNL1, LNPEP, CASKIN2, HERC3, DPH6, LHX3, MEX3D, DNER, TENT2, CAMTA1, MGA, GPN1, AFG2A, ABHD13, EPB41L5, RARA, PDK2,
TECPR1, ORC2, TMEM117, APOF, NFE2L2, GARS1, CASD1, ZNFX1, MGAT2, VPS72, RAB13, TEKT3, VAC14, PPP1CB, HES4, LLGL2, PECR, PIGO, GADD45GIP1, UROS, HNMT, JAGN1, NUP62, RPUSD4, LRCH3,
NDEL1, MAPK13, MRRF, TEFM, EBAG9, TMEM14A, BBS2, TIPIN, ZNF799, LTO1, C21orf91, PPIL2, KCNK12, PMS1, NOL10, ZNF473, RPS20, ZNF441, DEXI, PRSS27, DDX19A, HPD, NGRN, TBX6, CDC27,
CAAP1, SCG3, RPH3A, POR, LRRC59, PPP1R9A, PPP6R1, POLR1D, OTOP2, SSR3, PCSK1, MTA2, CDC42EP1, RBPJ, ABCA3, TUBB2A, INTS12, ASTE1, OPRM1, PA2G4, ZBTB45, ZNF23, CT62, LRRC23, MICU2,
POP1, ACTR5, MTHFD2L, PLEKHM3, ZNF212, SLC9A1, FAM162A, TMEM220, BCKDK, PLAC8, RPL31, MLLT1, FYTTD1, COPZ1, GOLGA8A, RAB32, EFR3A, HLCS, NDE1, TLCD1, H2BC4, POLR1F, EIF3B, MCRIP2, DENND6B,
SAR1A, OXSR1, NCOA3, TUBB4B, MTA3, CEP295, CUL7, TMEM179, CLOCK, EEF1AKMT2, MPST, EMC1, MAGEF1, MRM2, YKT6, NPIPB2, GPR78, ABT1, POMT2, EEF1A1, CETN3, ACOX3, MAP2, RPL13A, SRRM3,
PSMD3, PIGK, ZNF569, AKIRIN1, ROCK2, DUS2, DRC4, TSSC4, USP36, PSPH, CAMKMT, SNIP1, DCBLD2, MTF2, SLC35E2B, MTIF3, TRIM26, APOA2, SAR1B, ZNF805, C2orf72, ZNF391, EIF2D, BMPR2, NECAB3,
SIRAL1, PNPT1, TIPE1, NME6, RMDN2, LHFPL4, ENTPD4, VPS28, TRMU, SLC25A12, CDH24, LACTB2, RIC8A, ENTPD5, SOCS1, PSTK, CCDC57, PPP5C, SURF2, STK10, UBE4A, PYGB, GPSM2, TUT7, SVOP,
PRCP, YIF1A, SUMF1, TMEM106B, TXLNG, ARID1A, FANCI, DDX31, RBM12B, BNIP2, RANBP6, RANBP3, PPM1N, MAP3K10, HTR1A, HDDC3, OSBPL3, USH1G, VEZT, TMED7, KATNA1, PEDS1-UBE2V1, ZNF821, LIPT2, BRF2,
MTMR2, HMGB1, TMEM39A, NPDC1, SMARCE1, TARS2, CCT6A, SAFB2, ECHDC1, CDAN1, POLD3, BANF1, LIME1, LYZ, C17orf75, TMEM231, TMEM169, SREK1, PRMT5, IKZF3, DLGAP4, NBEAL1, TOMM34, SNX29, HLTF,
PNMT, RUBCN, SRA1, EVI5, UNC13A, HMGA1, ARHGAP11A, CASP3, TRAPPC9, MAPK9, PSEN1, RWDD3, KCNB1, BRAT1, MAN1C1, FMNL3, EIF4G1, CDC42SE1, TMC8, NUP107, TARS1, VTI1A, AGBL5, SRCIN1, FANCG,
OSTF1, COPS7B, COBLL1, TALDO1, EDC4, ZNF583, SLC24A1, DCP1B, TPD52L2, MAML3, TFDP1, MOSMO, SNAP29, HAUS4, BCCIP, CKS1B, SDAD1, MIDN, SCRT1, ASNSD1, TM9SF1, CCZ1B, CILK1, ID2, SLC2A4RG,
RNF141, SRRD, EIF3K, LRWD1, IFT54, FSAF1, ZNF549, THOC3, CHTOP, RRBP1, KDM2A, MCM4, PHF3, RCE1, HRAS, GDE1, MARCHF4, SLC47A1, BSX, SOCS7, SLIRP, PNKP, RUVBL2, TNNC2, KANSL1,
FOS, ZNF451, ELAVL1, MTR, MAZ, SLC35D4, RSAD1, KIF16B, TOR3A, NDUFS8, MOGAT1, PFKFB3, CNN3, SYT7, TMEM222, STAT3, BTBD9, TUBA1C, BET1L, ZNF398, OAT, CSNK1A1, ZBTB38, SNRNP70, POLR3D,
NPM3, CALM1, ZC3HC1, NR4A1, C14orf93, MCPH1, VPS39, USP4, MRPS25, ALKBH2, CCDC25, TSEN54, ZFAND5, SLC25A10, MEMO1, HIF1AN, MRPL39, MRPL58, WDHD1, SPTSSA, NUP214, DHX8, UNC80, NAA20, TMEM181,
AGPS, SEC24B, ISCA2, ORC3, GABBR1, ZFAND2A, ERC2, PLEKHO2, ARF5, RBFA, CLN6, RPS7, NMD3, EHHADH, TSPAN10, NCK1, MARK3, FEZ2, PTP4A2, RPLP0, TEX14, NUDT1, PGBD5, ADPRS, TOR1A,
SEZ6L2, DRG2, PLGRKT, HEY1, ZNF30, RFC2, NOM1, NAE1, FBXL17, SEMA3F, COX16, HSPH1, CTU2, MAPKBP1, IDI1, COQ8A, YPEL1, PRKDC, UTRN, GPNMB, TUBGCP3, SGK3, SLC18B1, IMMP1L, METTL5,
CD164, ACP2, IFT56, PBX3, SLC27A5, TMEM50B, COPS9, VCPKMT, SNRPC, UBE2Q1, CES2, MPV17, TMEM87B, EZH2, ANAPC10, TACO1, CALB1, UFC1, TMEM242, QSER1, P2RX6, PLXNC1, TRIP4, EIF2B3, ZNF529,
NSMCE4A, GATAD2A, CDKN2AIP, NUP58, SNX1, DNAJB14, CEP19, CBX4, ZNF24, AP1B1, MRPL37, ZNF517, BCAT2, CREB1, DNAJC7, HS3ST2, RPS29
